Organism: Mus musculus
Source: Enrichr library MGI Mammalian Phenotype 2017
Set type: genes associated with a phenotype

Genes (78):
Brca1, Brca2, Btrc, Bub1, Cbx2, Cd44, Cirbp, Cripto, Ctc1, Dkc1, Dnm1l, Dph1, Dsg2, Ep300, Fen1, Fn1, Glrx3, Gnl3, Hat1, Hdgfl2, Hspb1, Igfbp7, Inca1, Itgb1, Jun,
Jund, Kat2a, Katnb1, Kif18a, Kmt2a, Lig1, Lig4, Lmna, Lzts1, Mapk3, Mcm4, Mcm8, Mcm9, Med1, Med31, Mif, Nbn, Ncoa4, Ncoa6, Myc, Npm1, Oga, Patz1, Pdgfrb, Phc2,
Pik3cb, Polb, Ppp1r13l, Prmt6, Psme3, Ptges3, Ptk2, Rad54l2, Raf1, Rbm3, Recql, Rheb, Rnf8, Rpl29, Sertad2, Sirt2, Skil, Slc7a11, Slk, Smarcal1, Sod1, Stag1, Stip1, Tln2, Trap1,
Txnrd2, Wasl, Ybx1

Set: MP:0011704 decreased fibroblast proliferation
